Organism: Rattus norvegicus
Source: Gene Ontology annotations
Aspect: biological process
Evidence codes: IBA biological aspect of ancestor; IDA direct assay; IEA electronic annotation; ISO sequence orthology

Genes annotated directly (9):
- Adtrp (androgen-dependent TFPI-regulating protein): involved in, IEA; ISO
- Anxa5 (annexin A5): involved in, IDA PMID:20684318
- Kng1 (kininogen 1): involved in, IBA; ISO
- Kng2 (kininogen 2): involved in, IBA
- Kng2l1 (kininogen 2-like 1): involved in, IBA
- Proc (protein C, inactivator of coagulation factors Va and VIIIa): acts upstream of or within, ISO | involved in, IDA PMID:1440533; IEA; ISO
- Serpine1 (serpin family E member 1): involved in, IBA; ISO
- Serpine2 (serpin family E member 2): involved in, IDA PMID:17379830; IEA; ISO
- Tspan8 (tetraspanin 8): involved in, IDA PMID:9531564

Genes annotated directly: involved in, ISO (7):
- Tfpi (tissue factor pathway inhibitor)
- Vtn (vitronectin)
- Apoh (apolipoprotein H)
- Thbd (thrombomodulin)
- F2 (coagulation factor II, thrombin)
- Apoe (apolipoprotein E)
- Pf4 (platelet factor 4)

Further genes annotated to more specific terms (25):
Adamts18, Alox12, Anxa2, C1qtnf1, Cd9, Ceacam1, Cpb2, F11, F12, Fga, Fgb, Fgg, Gp1ba, Gp5, Klkb1, Pdgfa, Pdgfb, Pdgfra, Plau, Plg, Prkcd, Prkg1, Sh2b3, Tmx1, Ubash3b

GO term: negative regulation of blood coagulation
Any process that stops, prevents, or reduces the frequency, rate or extent of blood coagulation.
Identifier: GO:0030195
Synonyms: down regulation of blood coagulation; down-regulation of blood coagulation; downregulation of blood coagulation
Parent terms: is a regulation of blood coagulation; is a negative regulation of coagulation; is a negative regulation of wound healing; is a negative regulation of hemostasis
Regulates: negatively regulates blood coagulation
Child terms with annotated genes: negative regulation of platelet activation (16); fibrinolysis (9); positive regulation of fibrinolysis (4)
